Organism: Canis lupus familiaris
Source: Gene Ontology annotations
Aspect: biological process
Evidence codes: IBA biological aspect of ancestor; IEA electronic annotation; ISS sequence or structural similarity

Genes annotated directly (2):
- PSEN1 (presenilin 1): involved in, IEA; ISS
- TMCC2 (transmembrane and coiled-coil domain family 2): involved in, IBA; IEA

Genes annotated directly: involved in, IEA (5):
- APH1A (aph-1 homolog A, gamma-secretase subunit)
- APOE (apolipoprotein E)
- LDLRAP1 (low density lipoprotein receptor adaptor protein 1)
- NCSTN (nicastrin)
- PSENEN (presenilin enhancer, gamma-secretase subunit)

Further genes annotated to more specific terms (6):
- ABCA7 (ATP binding cassette subfamily A member 7)
- ADAM10 (ADAM metallopeptidase domain 10)
- APH1B (aph-1 homolog B, gamma-secretase subunit)
- APOA1 (apolipoprotein A1)
- CLN3 (CLN3 lysosomal/endosomal transmembrane protein, battenin)
- PSEN2 (presenilin 2)

GO term: amyloid precursor protein metabolic process
The chemical reactions and pathways involving amyloid precursor protein (APP), the precursor of amyloid-beta, a glycoprotein associated with Alzheimer's disease.
Identifier: GO:0042982
Synonyms: amyloid precursor protein metabolism; APP metabolic process; APP metabolism
Parent terms: is a protein metabolic process
Child terms with annotated genes: amyloid precursor protein catabolic process (10)
